Organism: Saccharomyces cerevisiae S288C
Source: Saccharomyces Genome Database phenotype annotations

Genes whose perturbation gives this phenotype (1):
- MAY24 (May24p): null, classical genetics, high pressure (25MPa), deletion mutant fails to grow when subject to high pressure in a hydrostatic chamber PMID:31797992

Phenotype: hydrostatic pressure resistance: absent
The level of resistance to increased hydrostatic pressure.
